Cell type: Nascent mesodermal cell, Embryo
Species: Homo sapiens
Database: CellMarker 2.0
Papers: Self-Organizing 3D Human Trunk Neuromuscular Organoids. Cell stem cell 2020 (PMID 31956040)
Tissue: Embryo
Condition: normal

Marker genes (1):
- Brachyury: experiment (PMID 31956040)
